Organism: Homo sapiens
Source: SynGO expert annotations, shown on human orthologs

Genes annotated directly (6):
- EEA1 (early endosome antigen 1): (Cultured neurons, Antibody, Confocal, IP + WB/MSMS) PMID 17113235
- INSYN2A (inhibitory synaptic factor 2A): (Non-neuronal tissue, Intact tissue, Genetic transformation, Over-expression, IP + WB/MSMS, Electrophysiology) PMID 27609886
- ANKS1B (ankyrin repeat and sterile alpha motif domain containing 1B): (Intact tissue, Genetic transformation, Field recordings, Western blot) PMID 26085624
- KCNK2 (potassium two pore domain channel subfamily K member 2): (Intact tissue, Genetic transformation, Whole-cell patch clamp) PMID 31728930
- NOTCH1 (notch receptor 1): (Intact tissue, Genetic transformation, Electrophysiology) PMID 21315255
- INSYN1 (inhibitory synaptic factor 1): (Non-neuronal tissue, Intact tissue, Genetic transformation, Over-expression, IP + WB/MSMS, Electrophysiology) PMID 27609886

Further genes annotated to more specific terms (34):
PPP3R1, RASGRF1, TRIO, DRD2, DRD1, DCC, GHSR, CHRM1, ATG5, CLMP, SLC1A1, GRM3, PLCB1, GHRL, NRGN, PTK2B, NGDN, GNAO1, PRKACA, SYNPO, SORCS3, IGF1, RASGRF2, SNX14, CAMK4,
NEFL, IQSEC1, INA, WNT5A, BRAF, NEFH, TENT2, PPP3CA, IGF1R

Synaptic term: postsynaptic process involved in chemical synaptic transmission
Identifier: GO:0099565
Parent terms: under chemical synaptic transmission
Child terms with annotated genes: postsynaptic modulation of chemical synaptic transmission (34)
